Organism: Homo sapiens
Source: Harmonizome dataset HPO Gene-Disease Associations
Set type: phenotype
Association: gene-phenotype associations by mapping disease genes to disease phenotypes
Measurement: association by data aggregation

Genes (15):
GATA4, WWOX, SRY, FGFR3, VAMP7, RXYLT1, STK11, DHH, KIT, NR5A1, MAP3K1, WT1, HSD17B4, NR0B1, FSHR

Set: gonadal dysgenesis
A hypogonadism that is characterized by a progressive loss of germ cells on the developing gonads of an embryo. (Human Disease Ontology, DOID_14447)
Link: http://compbio.charite.de/hpoweb/showterm?id=HP:0000133
